Organism: Sus scrofa
Source: Gene Ontology annotations
Aspect: biological process
Evidence codes: IBA biological aspect of ancestor; IEA electronic annotation

Genes annotated directly: involved in, IBA (4):
- A0A286ZHX0
- A0A8W4FNH2
- CKS1B (CDC28 protein kinase regulatory subunit 1B)
- CKS2 (CDC28 protein kinase regulatory subunit 2)

Genes annotated directly: involved in, IEA (4):
CCNA2, CCNB1, CCNB2, CCNE2

Further genes annotated to more specific terms (64):
- CCNE1 (cyclin E1)
- CDK2 (cyclin dependent kinase 2)
- CCNA1 (cyclin A1)
- CCND1 (cyclin D1)
- F1RTE2
- CDC25A (cell division cycle 25A)
- CTDP1 (CTD phosphatase subunit 1)
- NES (nestin)
- BRSK2 (BR serine/threonine kinase 2)
- FOXM1 (forkhead box M1)
- EPS8 (EGFR pathway substrate 8, signaling adaptor)
- MYC (MYC proto-oncogene, bHLH transcription factor)
- PLK1 (polo like kinase 1)
- CCNO (cyclin O)
- PLK3 (polo like kinase 3)
- LATS2 (large tumor suppressor kinase 2)
- CDK3 (cyclin dependent kinase 3)
- UBE2S (ubiquitin conjugating enzyme E2 S)
- UBE2C (ubiquitin conjugating enzyme E2 C)
- USP22 (ubiquitin specific peptidase 22)
- CCND2 (cyclin D2)
- CCNB3 (cyclin B3)
- CCND3 (cyclin D3)
- RPS6KB1 (ribosomal protein S6 kinase B1)
- FBXL15 (F-box and leucine rich repeat protein 15)
- LOC110259300
- SPDYA (speedy/RINGO cell cycle regulator family member A)
- CCNI (cyclin I)
- ENSA (endosulfine alpha)
- CDC25C (cell division cycle 25C)
- PIM2 (Pim-2 proto-oncogene, serine/threonine kinase)
- CDK1 (cyclin dependent kinase 1)
- CHEK2 (checkpoint kinase 2)
- FBXL7 (F-box and leucine rich repeat protein 7)
- CCNF (cyclin F)
- ANAPC1 (anaphase promoting complex subunit 1)
- PHF8 (PHD finger protein 8)
- RGS22 (regulator of G protein signaling 22)
- USP37 (ubiquitin specific peptidase 37)
- CDK4 (cyclin dependent kinase 4)
- CHMP2A (charged multivesicular body protein 2A)
- LATS1 (large tumor suppressor kinase 1)
- PPP6C (protein phosphatase 6 catalytic subunit)
- E2F3 (E2F transcription factor 3)
- ARPP19 (cAMP regulated phosphoprotein 19)
- GPR132 (G protein-coupled receptor 132)
- CDK6 (cyclin dependent kinase 6)
- CCNG2 (cyclin G2)
- HINFP (histone H4 transcription factor)
- CCNP (cyclin P)
- UBE2A (ubiquitin conjugating enzyme E2 A)
- RCC1 (regulator of chromosome condensation 1)
- CCNJL (cyclin J like)
- CDK10 (cyclin dependent kinase 10)
- SKP2 (S-phase kinase associated protein 2)
- MASTL (microtubule associated serine/threonine kinase like)
- CACUL1 (CDK2 associated cullin domain 1)
- POLE (DNA polymerase epsilon, catalytic subunit)
- TAF2 (TATA-box binding protein associated factor 2)
- F1RJV0
- TRIM71 (tripartite motif containing 71)
- BIRC5 (baculoviral IAP repeat containing 5)
- SPAST (spastin)
- ACVR1B (activin A receptor type 1B)

GO term: mitotic cell cycle phase transition
The cell cycle process by which a cell commits to entering the next mitotic cell cycle phase.
Identifier: GO:0044772
Parent terms: is a cell cycle phase transition; is a mitotic cell cycle process
Child terms with annotated genes: G1/S transition of mitotic cell cycle (38); G2/M transition of mitotic cell cycle (23); metaphase/anaphase transition of mitotic cell cycle (1); exit from mitosis (6)
